Organism: Danio rerio
Source: Alliance of Genome Resources disease annotations
Evidence codes: IEA electronic annotation; TAS traceable author statement

Associated genes (19):
- adamts2a (ADAM metallopeptidase with thrombospondin type 1 motif, 2a): implicated via orthology, IEA based on ADAMTS2 (Hsa)
- adamts2b (ADAM metallopeptidase with thrombospondin type 1 motif, 2b): implicated via orthology, IEA based on ADAMTS2 (Hsa)
- b3galt6 (beta-1,3-galactosyltransferase 6): implicated, TAS (cmg22) PMID:33363150; TAS (cmg20) PMID:33363150
- b4galt7 (beta-1,4-galactosyltransferase 7): implicated, TAS (hi1516Tg) PMID:16759393; TAS (hi4063aTg) PMID:16759393 | implicated via orthology, IEA based on B4GALT7 (Hsa); IEA based on sqv-3 (Cel)
- col1a1a (collagen, type I, alpha 1a): implicated via orthology, IEA based on Col1a1 (Mmu)
- col1a1b (collagen, type I, alpha 1b): implicated via orthology, IEA based on Col1a1 (Mmu)
- col1a2 (collagen, type I, alpha 2): implicated, TAS (sa17981) PMID:30082390 | implicated via orthology, IEA based on COL1A2 (Hsa)
- col5a1 (collagen type V alpha 1 chain): implicated via orthology, IEA based on COL5A1 (Hsa)
- col5a2a (collagen, type V, alpha 2a): implicated via orthology, IEA based on COL5A2 (Hsa)
- col5a2b (collagen, type V, alpha 2b): implicated via orthology, IEA based on COL5A2 (Hsa)
- dcn (decorin): implicated via orthology, IEA based on Dcn (Mmu)
- loxa (lysyl oxidase a): implicated via orthology, IEA based on LOX (Hsa)
- plod1a (procollagen-lysine, 2-oxoglutarate 5-dioxygenase 1a): implicated via orthology, IEA based on Plod1 (Mmu)
- slc39a13 (solute carrier family 39 member 13): implicated via orthology, IEA based on SLC39A13 (Hsa)
- tgfb1a (transforming growth factor, beta 1a): marker via orthology, IEA based on TGFB1 (Hsa)
- tgfb1b (transforming growth factor, beta 1b): marker via orthology, IEA based on TGFB1 (Hsa)
- thbs2a (thrombospondin 2a): implicated via orthology, IEA based on THBS2 (Hsa)
- thbs2b (thrombospondin 2b): implicated via orthology, IEA based on THBS2 (Hsa)
- tnxba (tenascin XBa): implicated via orthology, IEA based on TNXB (Hsa)

Further genes annotated to more specific terms (15):
- fkbp14 (FKBP prolyl isomerase 14)
- lum (lumican)
- plod1b (procollagen-lysine, 2-oxoglutarate 5-dioxygenase 1b)
- dse (dermatan sulfate epimerase)
- prdm5 (PR domain containing 5)
- c1s.1 (complement component 1, s subcomponent .1)
- aebp1b (AE binding protein 1b)
- atp7a (ATPase copper transporting alpha)
- aebp1a (AE binding protein 1a)
- chst14 (carbohydrate sulfotransferase 14)
- flna (filamin A, alpha (actin binding protein 280))
- c1r (complement C1r)
- znf469 (zinc finger protein 469)
- atp7b (ATPase copper transporting beta)
- c1s.2 (complement component 1, s subcomponent .2)

Disease: Ehlers-Danlos syndrome
A collagen disease that is characterized by extremely flexible joints, elastic skin, and excessive bruising caused by a heritable defect in collagen synthesis, which leads to marked healing difficulties. EDS has five cardinal signs, which may be present to some degree in all of the subtypes. These five cardinal signs are skin fragility, blood vessel fragility, skin hyperelasticity, joint hypermobility, and characteristic subcutaneous nodules.
Identifier: DOID:13359
Synonyms: cutis elastica; cutis hyperelastica; Ehlers Danlos Disease; elastic skin
Parent terms: is a syndrome; is a vascular hemostatic disease; is a collagen disease; is a Skin Abnormalities; is a Genetic Skin Diseases
Child terms with annotated genes: Ehlers-Danlos syndrome spondylodysplastic type 2 (1); Ehlers-Danlos syndrome classic type 2 (2); Ehlers-Danlos syndrome cardiac valvular type (1); Ehlers-Danlos syndrome classic-like 1 (1); Ehlers-Danlos syndrome classic-like 2 (2); Ehlers-Danlos syndrome kyphoscoliotic type 1 (2); Ehlers-Danlos syndrome kyphoscoliotic type 2 (1); Ehlers-Danlos syndrome musculocontractural type 1 (1); Ehlers-Danlos syndrome musculocontractural type 2 (1); Ehlers-Danlos syndrome spondylodysplastic type 1 (1); Ehlers-Danlos syndrome spondylodysplastic type 3 (1); Ehlers-Danlos syndrome periodontal type 1 (1); Ehlers-Danlos syndrome periodontal type 2 (2); occipital horn syndrome (2); X-linked cardiac valvular dysplasia (1); Ehlers-Danlos syndrome classic type 1 (3); Ehlers-Danlos Syndrome Type 7 (5); Brittle Cornea Syndrome (2)
